Organism: Arabidopsis thaliana
Source: Gene Ontology annotations
Aspect: molecular function
Evidence codes: IBA biological aspect of ancestor

Genes annotated directly: enables, IBA (5):
- AT5G33280
- CLC-A
- CLC-B
- CLC-C
- CLC-D

Further genes annotated to more specific terms (2):
- AT2G45870 (Bestrophin-like protein)
- AT3G61320 (Bestrophin-like protein)

GO term: chloride channel activity
Enables the energy-independent facilitated diffusion of a chloride ion through a transmembrane aqueous pore or channel.
Identifier: GO:0005254
Parent terms: is a monoatomic anion channel activity; is a chloride transmembrane transporter activity
Child terms with annotated genes: voltage-gated chloride channel activity (7)
